Organism: Homo sapiens
Source: Human Phenotype Ontology gene annotations

Genes with this phenotype in their diseases (1):
- PIK3CA (phosphatidylinositol-4,5-bisphosphate 3-kinase catalytic subunit alpha): CLAPO syndrome (ORPHA:168984, frequent)

Phenotype: Hemihypertrophy of upper limb
Overgrowth of only one arm.
Identifier: HP:0100554
Synonyms: Overgrowth of one arm
Parent terms: is a Hemihypertrophy; is a Hypertrophy of the upper limb; is a Upper limb asymmetry
